ID4
Homo sapiens, Enrichr library Enrichr Submissions TF-Gene Coocurrence

Set type: genes that most often occur with a transcription factor in gene lists submitted by users
Resource: http://amp.pharm.mssm.edu/Enrichr

Genes (299):
ABCA1, ACKR3, ACTA2, ADAMTS1, ADAMTS5, ADM, AHNAK, AKAP12, ALCAM, ALDH1A1, ANGPTL4, ANXA1, APOD, APOE, AQP1, ARL4C, ATF3, ATP1A2, ATP1B1, AURKB, BAMBI, BASP1, BCL6, BHLHE40, BMP2,
BTG1, BTG2, CA2, CADM1, CADPS2, CAMK2N1, CAV1, CCDC80, CCL2, CCN1, CCN2, CCN3, CCND1, CCND2, CD36, CD44, CD9, CDC42EP3, CDH11, CDH2, CDKN1A, CDKN1C, CDO1, CELSR1, CHRDL1,
CITED2, CKB, CLU, COL1A1, COL1A2, COL3A1, COL4A1, COL4A2, COL5A1, CPE, CRYAB, CSRP1, CSRP2, CSTB, CTDSP2, CXCL10, CXCL12, CXCL14, CXCR4, CYP1B1, DCLK1, DCN, DDAH1, DDIT4, DDR2,
DHRS3, DKK3, DLC1, DPYSL2, DPYSL3, DUSP1, DUSP4, DUSP6, EBF1, EDN1, EDNRB, EFEMP1, EFNB2, EGFR, EGR1, EGR2, EGR3, EMP1, ENC1, ENPP2, EPAS1, EPHA4, EPHX1, ETV1, F3,
FABP5, FADS1, FAM107A, FBLN5, FGFR1, FGFR2, FGFR3, FHL1, FLRT2, FMO4, FN1, FOS, FOSB, FOXC1, FOXO1, FST, FSTL1, FZD7, FZD9, GADD45A, GADD45B, GAS1, GASK1B, GEM, GJA1,
GPM6A, GPM6B, GPNMB, GPRC5B, GPX3, GSN, HES1, HEY1, HLF, HOOK1, HOOK2, HSPB1, HSPB8, HTRA1, ID1, ID2, ID3, IER3, IGF1, IGFBP2, IGFBP3, IGFBP4, IGFBP5, IGFBP6, IGFBP7,
IL33, INHBA, INHBB, IRS2, ITM2C, JAG1, JUN, JUNB, KCTD12, KIT, KLF4, KLF6, KLF9, LHFPL6, LIFR, LIMCH1, LOXL2, LPAR1, LPL, LRIG1, LRP4, MAF, MAFB, MAMDC2, MAP1B,
MATN2, MCAM, MEF2C, MEIS2, MEST, MGLL, MGP, MLF2, MME, MRTFA, MT2A, MYC, MYL9, MYLK, NCOA3, NDRG1, NDRG2, NEDD9, NFIA, NFIB, NPR3, NR2F1, NR2F2, NR4A1, NR4A2,
NRCAM, NREP, NRP1, NTRK2, OSER1, PALLD, PCDH7, PCDHB16, PCOLCE2, PDGFRA, PDK4, PHLDA1, PLAGL1, PLK2, PLOD2, PLPP3, PMEPA1, PMP22, POLR2D, POSTN, PPP1R3C, PRG2, PRNP, PROS1, PRSS23,
PSAT1, PTGS2, PTN, PTP4A3, PTPRZ1, PXDN, RBP1, RCAN2, RGS2, RGS4, RHOB, RND3, ROBO1, S1PR1, SAT1, SDC2, SDC4, SELENOP, SEMA5A, SEMA6D, SERPINB8, SERPINE1, SERPINE2, SFRP1, SFRP2,
SGK1, SLC1A3, SLC4A4, SLC7A11, SLIT2, SLIT3, SMAD6, SMIM29, SOCS2, SORBS1, SORBS2, SOX11, SOX2, SOX4, SOX9, SPARC, SPARCL1, SPOCK1, SPON1, SPP1, SPRY1, SPRY2, SULF1, SYNM, TAGLN,
TBX3, TCF4, TGFB2, TGFBI, TGFBR3, THBS1, THBS2, TIMP3, TINAGL1, TMEM47, TNC, TNS1, TPM1, TRIM2, TXNIP, UNC5B, VCAM1, VCAN, VEGFA, VIM, VSIG2, WNT5A, ZFP36L1, ZFP36L2
